GO term: tyrosyl-tRNA aminoacylation
Species: Homo sapiens
Database: Gene Ontology annotations
Description: The process of coupling tyrosine to tyrosyl-tRNA, catalyzed by tyrosyl-tRNA synthetase. The tyrosyl-tRNA synthetase is a class-I synthetase. The activated amino acid is transferred to the 2'-OH group of a tyrosine-accetping tRNA. The 2'-O-aminoacyl-tRNA will ultimately migrate to the 3' position via transesterification.
Identifier: GO:0006437
Parent terms: is a tRNA aminoacylation for protein translation
Child terms with annotated genes: mitochondrial tyrosyl-tRNA aminoacylation (1)
Aspect: biological process
Evidence codes: IDA direct assay; IEA electronic annotation; TAS traceable author statement

Genes annotated directly (2):
- YARS2 (tyrosyl-tRNA synthetase 2): involved in, IEA
- YARS1 (tyrosyl-tRNA synthetase 1): involved in, IDA PMID:25533949; TAS PMID:9162081; IEA
